# GDE1

Organism: Homo sapiens
Source: miEAA, miRTarBase mature

microRNAs (227):
hsa-miR-4695-5p, hsa-miR-1303, hsa-miR-6848-5p, hsa-miR-450a-2-3p, hsa-miR-1271-3p, hsa-miR-4649-3p, hsa-miR-4667-3p, hsa-miR-550a-3-5p, hsa-miR-26b-3p, hsa-miR-6893-5p, hsa-miR-1246, hsa-miR-616-5p, hsa-miR-6764-3p, hsa-miR-502-5p, hsa-miR-3977, hsa-miR-4741, hsa-miR-550a-5p, hsa-miR-711, hsa-miR-555, hsa-miR-6867-3p, hsa-miR-6842-3p, hsa-miR-4768-3p, hsa-miR-4662a-3p, hsa-miR-1915-5p, hsa-miR-4722-5p,
hsa-miR-499a-5p, hsa-miR-4437, hsa-miR-4499, hsa-miR-6829-5p, hsa-miR-3065-5p, hsa-miR-548bb-5p, hsa-miR-548j-5p, hsa-miR-4498, hsa-miR-7155-5p, hsa-miR-6736-3p, hsa-miR-6737-3p, hsa-miR-6852-5p, hsa-miR-216a-5p, hsa-miR-5194, hsa-miR-6855-5p, hsa-miR-548o-5p, hsa-miR-548a-5p, hsa-miR-4700-5p, hsa-miR-7160-5p, hsa-miR-8087, hsa-miR-10b-3p, hsa-miR-548w, hsa-miR-3135b, hsa-miR-1587, hsa-miR-7157-3p,
hsa-miR-100-5p, hsa-miR-330-5p, hsa-miR-26b-5p, hsa-miR-3157-5p, hsa-miR-615-3p, hsa-miR-486-3p, hsa-miR-371b-5p, hsa-miR-3135a, hsa-miR-4781-3p, hsa-miR-6805-3p, hsa-miR-1914-3p, hsa-miR-4505, hsa-miR-548am-5p, hsa-miR-4667-5p, hsa-miR-8089, hsa-miR-6881-5p, hsa-miR-193b-5p, hsa-miR-5690, hsa-miR-4513, hsa-miR-5702, hsa-miR-3190-5p, hsa-miR-4478, hsa-miR-548b-5p, hsa-miR-4287, hsa-miR-3612,
hsa-miR-548i, hsa-miR-5692a, hsa-miR-4772-3p, hsa-miR-548aq-5p, hsa-miR-597-3p, hsa-miR-4697-5p, hsa-miR-924, hsa-miR-548y, hsa-miR-760, hsa-miR-5787, hsa-miR-548as-5p, hsa-miR-4535, hsa-miR-1910-3p, hsa-miR-6819-5p, hsa-miR-5691, hsa-miR-297, hsa-miR-5700, hsa-miR-3176, hsa-miR-4279, hsa-miR-431-5p, hsa-miR-34a-5p, hsa-miR-197-3p, hsa-miR-6869-5p, hsa-miR-193a-5p, hsa-miR-3652,
hsa-miR-23a-5p, hsa-miR-6832-5p, hsa-miR-548au-5p, hsa-miR-6738-5p, hsa-miR-4430, hsa-miR-338-5p, hsa-miR-6511a-5p, hsa-miR-411-5p, hsa-miR-647, hsa-miR-7159-5p, hsa-miR-4656, hsa-miR-4674, hsa-miR-518c-5p, hsa-miR-4776-5p, hsa-miR-548h-5p, hsa-miR-504-3p, hsa-miR-650, hsa-miR-5572, hsa-miR-378g, hsa-miR-5008-3p, hsa-miR-3672, hsa-miR-4685-3p, hsa-miR-219b-3p, hsa-miR-4276, hsa-miR-377-5p,
hsa-miR-6812-5p, hsa-miR-122-5p, hsa-miR-4771, hsa-miR-3929, hsa-miR-455-3p, hsa-miR-6499-3p, hsa-miR-665, hsa-miR-6737-5p, hsa-miR-940, hsa-miR-548c-5p, hsa-miR-498-5p, hsa-miR-6817-3p, hsa-let-7b-5p, hsa-miR-6755-5p, hsa-miR-1343-3p, hsa-miR-4487, hsa-miR-548ae-5p, hsa-miR-675-3p, hsa-miR-3677-5p, hsa-miR-559, hsa-miR-3160-3p, hsa-miR-3620-5p, hsa-miR-6787-3p, hsa-miR-653-3p, hsa-miR-4716-5p,
hsa-miR-5190, hsa-miR-548d-5p, hsa-miR-558, hsa-miR-548ay-5p, hsa-miR-3170, hsa-miR-548l, hsa-miR-378a-5p, hsa-miR-23b-5p, hsa-miR-6734-5p, hsa-miR-142-5p, hsa-miR-7856-5p, hsa-miR-4257, hsa-miR-548ap-5p, hsa-miR-4494, hsa-miR-2467-3p, hsa-miR-4260, hsa-miR-6740-5p, hsa-miR-6824-3p, hsa-miR-4675, hsa-miR-939-3p, hsa-miR-6855-3p, hsa-miR-485-5p, hsa-miR-8057, hsa-miR-3149, hsa-miR-4797-5p,
hsa-miR-7113-3p, hsa-miR-5698, hsa-miR-6086, hsa-miR-4492, hsa-miR-548ar-5p, hsa-miR-548ab, hsa-miR-6884-5p, hsa-miR-99a-5p, hsa-miR-218-5p, hsa-miR-339-5p, hsa-miR-373-5p, hsa-miR-548av-5p, hsa-miR-423-5p, hsa-miR-6808-5p, hsa-miR-1304-3p, hsa-miR-6890-3p, hsa-miR-615-5p, hsa-miR-1237-5p, hsa-miR-8054, hsa-miR-4432, hsa-miR-550b-2-5p, hsa-miR-762, hsa-miR-326, hsa-miR-637, hsa-miR-5590-3p,
hsa-miR-3922-3p, hsa-miR-636, hsa-miR-5001-5p, hsa-miR-6516-5p, hsa-miR-6846-5p, hsa-miR-548ad-5p, hsa-miR-4666b, hsa-miR-7704, hsa-miR-6889-3p, hsa-miR-4469, hsa-miR-6841-3p, hsa-miR-6864-3p, hsa-miR-3184-5p, hsa-miR-4488, hsa-miR-6887-3p, hsa-miR-302f, hsa-miR-6783-3p, hsa-miR-3658, hsa-miR-548k, hsa-miR-548ak, hsa-miR-1827, hsa-miR-6822-3p, hsa-miR-3613-3p, hsa-miR-6742-3p, hsa-miR-483-5p,
hsa-miR-6840-3p, hsa-miR-5007-5p
